GO term: chondroitin sulfate binding
Species: Xenopus laevis
Database: Gene Ontology annotations
Description: Binding to chondroitin sulfate, a glycosaminoglycan made up of two alternating monosaccharides: D-glucuronic acid (GlcA) and N-acetyl-D-galactosamine (GalNAc).
Identifier: GO:0035374
Parent terms: is a glycosaminoglycan binding; is a sulfur compound binding
Aspect: molecular function
Evidence codes: ISS sequence or structural similarity

Genes annotated directly (2):
- ptn.L (pleiotrophin L homeolog): enables, ISS
- ptn.S (pleiotrophin S homeolog): enables, ISS
